CCT5 (Homo sapiens): relations recorded in curated interaction databases

CCT5 interacts with AAR2 (BioGRID) [PMID 28515276]; AATF (BioGRID) [PMID 31363146]; ACLY (BioGRID) [PMID 35831314]; ACOX3 (BioGRID) [PMID 35831314]; ACTA1 (BioGRID/HPRD) [PMID 11580270]; ACTA2 (BioGRID/HPRD) [PMID 11580270]; ACTB (BioGRID/HPRD) [PMID 11532003, 11580269, 35271311]; ACTBL2 (BioGRID) [PMID 33961781]; ACTC1 (BioGRID) [PMID 30890647]; ACTG1 (BioGRID) [PMID 35271311]; ACTR1A (BioGRID) [PMID 34079125]; ACTR1B (BioGRID) [PMID 33961781]; ACTR2 (IntAct/BioGRID) [PMID 26344197, 26496610, 34079125]; ACTR3 (BioGRID) [PMID 34079125]; ADSL (BioGRID) [PMID 35831314]; AGBL4 (BioGRID) [PMID 33961781]; AGO4 (IntAct/BioGRID) [PMID 19167051]; AGR2 (BioGRID) [PMID 30575818]; AHCY (IntAct/BioGRID) [PMID 28877994, 35831314]; AHCYL1 (BioGRID) [PMID 22939629]; AHNAK (BioGRID) [PMID 26344197]; AIMP2 (BioGRID) [PMID 35546148, 35831314]; AKT1 (IntAct/BioGRID) [PMID 31980649]; AKT2 (BioGRID) [PMID 35831314]; ALKBH3 (BioGRID) [PMID 25944111].
CCT5 interacts with ALKBH8 (IntAct) [PMID 20308323]; ANG (IntAct) [PMID 28777577]; ANLN (BioGRID) [PMID 31586073]; APOBEC3B (BioGRID) [PMID 34004371]; ARFGAP3 (IntAct) [PMID 32814053]; ARHGAP24 (BioGRID) [PMID 36168627]; ARMC6 (IntAct/BioGRID) [PMID 26496610]; ASXL1 (BioGRID) [PMID 36180891]; ASXL2 (BioGRID) [PMID 36180891]; ATF1 (BioGRID) [PMID 25192599]; ATF2 (IntAct/BioGRID) [PMID 22304920]; ATG16L1 (BioGRID) [PMID 37689310]; ATP6V1B1 (BioGRID) [PMID 33961781]; ATXN1 (IntAct) [PMID 32814053]; ATXN2 (BioGRID) [PMID 22939629]; ATXN3 (BioGRID) [PMID 30455355]; B9D1 (IntAct/BioGRID) [PMID 26638075]; BAG1 (BioGRID) [PMID 34428256]; BAG3 (IntAct) [PMID 32814053]; BAG5 (BioGRID) [PMID 32850835]; BAP1 (BioGRID) [PMID 35446349]; BBS12 (IntAct/DIP) [PMID 20080638]; BBS7 (DIP) [PMID 20080638]; BECN1 (IntAct) [PMID 32814053]; BGLT3 (BioGRID) [PMID 32347575].
CCT5 interacts with BIRC3 (BioGRID) [PMID 30948266]; BLK (IntAct/BioGRID) [PMID 32707033]; BMI1 (IntAct) [PMID 34316702]; BMX (IntAct/BioGRID) [PMID 31980649]; BRCA1 (BioGRID) [PMID 26831064]; BRD4 (BioGRID) [PMID 31239290, 32416067]; BTRC (BioGRID) [PMID 25900982]; BUB3 (IntAct/BioGRID) [PMID 26496610, 28514442, 33961781]; BYSL (BioGRID) [PMID 35271311]; C5orf24 (BioGRID) [PMID 35831314]; CALCOCO2 (BioGRID) [PMID 33545068]; CAPZA1 (BioGRID) [PMID 35831314]; CAPZB (BioGRID) [PMID 35271311, 35831314]; CARM1 (BioGRID) [PMID 35831314]; CBLL1 (IntAct/BioGRID) [PMID 36266428]; CCDC6 (BioGRID) [PMID 35831314]; CCNC (IntAct) [PMID 19047373]; CCND1 (BioGRID) [PMID 21654808]; CCNF (BioGRID) [PMID 33729478, 36114006]; CCT2 (IntAct/DIP/BioGRID/HPRD) [PMID 7953530, 11532003, 16097032, 19047373, 20080638, 22863883 and 7 more]; CCT3 (IntAct/DIP/BioGRID/HPRD) [PMID 7953530, 11532003, 19047373, 20080638, 22939629, 24981860 and 5 more]; CCT4 (IntAct/DIP/BioGRID/HPRD) [PMID 7953530, 11532003, 19047373, 20080638, 22939629, 24981860 and 4 more]; CCT6A (IntAct/BioGRID/HPRD) [PMID 11532003, 19047373, 22939629, 24981860, 26344197, 33961781 and 2 more]; CCT6B (BioGRID) [PMID 22939629, 26344197, 33961781]; CCT7 (IntAct/BioGRID/HPRD) [PMID 7953530, 11532003, 19047373, 22863883, 22939629, 24981860 and 5 more].
CCT5 interacts with CCT8 (IntAct/DIP/BioGRID) [PMID 19047373, 20080638, 22863883, 22939629, 24981860, 26344197 and 2 more]; CDC20 (BioGRID) [PMID 23443559, 25306918, 26811472, 28096334, 33961781]; CDC5L (IntAct/BioGRID) [PMID 20467437]; CDC73 (BioGRID) [PMID 27462432]; CDK1 (IntAct/BioGRID) [PMID 26496610, 32707033]; CDK18 (IntAct/BioGRID) [PMID 32707033]; CDK19 (IntAct) [PMID 19047373]; CDK2 (BioGRID) [PMID 21319273]; CDK5 (IntAct/BioGRID) [PMID 23455922, 25852190]; CDK8 (IntAct) [PMID 19047373]; CDK9 (BioGRID) [PMID 17643375, 27684187]; CEP63 (IntAct) [PMID 35709258]; CERCAM (BioGRID) [PMID 33961781]; CETN2 (IntAct/BioGRID) [PMID 26638075]; CFTR (IntAct/BioGRID) [PMID 26618866, 29924966, 36012204]; CIAO1 (BioGRID) [PMID 37689310]; CIT (BioGRID) [PMID 31586073]; COLEC10 (HPRD) [PMID 16236267]; COP1 (BioGRID) [PMID 16497536, 37689310]; COPS3 (IntAct) [PMID 32814053]; COPS7B (IntAct) [PMID 32814053]; CRBN (BioGRID) [PMID 26990986]; CRY2 (BioGRID) [PMID 25756610]; CSNK2A1 (IntAct/BioGRID) [PMID 27705803, 35271311]; CSNK2A2 (BioGRID) [PMID 35271311].
CCT5 interacts with CTBP1 (IntAct) [PMID 31041561]; CTTN (IntAct) [PMID 28877994]; CTTNBP2 (IntAct/BioGRID) [PMID 18782753]; CUL2 (BioGRID) [PMID 35831314]; CUL3 (IntAct/BioGRID) [PMID 21145461, 35563538]; CUL4A (IntAct/BioGRID) [PMID 21145461]; CUL7 (BioGRID) [PMID 24711643]; CYLD (BioGRID) [PMID 27591049]; DAZ2 (BioGRID) [PMID 33961781]; DCAF11 (IntAct/BioGRID) [PMID 28514442, 33961781, 37689310]; DCAF12 (BioGRID) [PMID 33961781, 37689310]; DCAF13 (BioGRID) [PMID 33961781]; DCAF4 (BioGRID) [PMID 33961781, 37689310]; DCAF4L1 (BioGRID) [PMID 33961781]; DCAF5 (IntAct/BioGRID) [PMID 28514442, 33961781]; DCAF6 (BioGRID) [PMID 37689310]; DCAF7 (IntAct/BioGRID) [PMID 25342745, 27705803, 28514442, 33961781]; DCAF8 (IntAct/BioGRID) [PMID 28514442]; DDA1 (BioGRID) [PMID 37689310]; DDB2 (IntAct/BioGRID) [PMID 26496610, 33961781]; DDI2 (BioGRID) [PMID 27114451]; DDRGK1 (BioGRID) [PMID 32807901]; DDX39B (BioGRID) [PMID 35973989]; DDX5 (BioGRID) [PMID 35831314]; DET1 (BioGRID) [PMID 37689310].
CCT5 interacts with DHX15 (BioGRID) [PMID 35831314]; DNAAF10 (BioGRID) [PMID 28561026]; DNAI2 (IntAct/BioGRID) [PMID 28514442, 33961781]; DNAJC13 (BioGRID) [PMID 35271311]; DOCK5 (IntAct) [PMID 19156129]; DPYSL2 (BioGRID) [PMID 35831314]; DTL (BioGRID) [PMID 33961781]; DUX4 (BioGRID) [PMID 26816005]; DUX4L9 (IntAct/BioGRID) [PMID 26816005]; DUXAP9 (BioGRID) [PMID 30515972]; DYNC1I1 (BioGRID) [PMID 28718761]; DYNC1I2 (BioGRID) [PMID 28718761, 34079125]; DYRK1A (BioGRID) [PMID 30773093]; EEF1AKMT3 (BioGRID) [PMID 23349634]; EFTUD2 (BioGRID) [PMID 28515276]; EGLN3 (BioGRID) [PMID 26972000]; EIF2A (BioGRID) [PMID 33961781]; EIF4A1 (BioGRID) [PMID 35831314]; EIF4B (BioGRID) [PMID 35831314]; EIF6 (BioGRID) [PMID 34079125]; EIPR1 (IntAct/BioGRID) [PMID 28514442, 33961781]; ELP1 (IntAct/BioGRID/HPRD) [PMID 16169070]; EMC4 (BioGRID) [PMID 27342126]; EPB41L2 (BioGRID) [PMID 35831314]; EPB41L4A (BioGRID) [PMID 33961781].
CCT5 interacts with EPM2A (BioGRID) [PMID 28675297]; EPRS1 (BioGRID) [PMID 35831314]; ERCC6 (BioGRID) [PMID 31722399]; ERCC8 (BioGRID) [PMID 29531219, 37689310]; ESR1 (IntAct/BioGRID) [PMID 31527615, 33731348]; ESR2 (BioGRID) [PMID 29509190]; ESRP1 (IntAct) [PMID 32814053]; EZH2 (BioGRID) [PMID 36517590]; FAM86B2 (BioGRID) [PMID 23349634]; FBXL2 (IntAct) [PMID 32814053]; FBXO25 (BioGRID) [PMID 20473970]; FBXO42 (BioGRID) [PMID 36129980]; FBXO43 (BioGRID) [PMID 34645483]; FBXO6 (BioGRID) [PMID 22268729]; FBXW4 (IntAct/BioGRID) [PMID 23658844, 26186194, 28514442, 33961781]; FBXW5 (BioGRID) [PMID 37689310]; FBXW8 (BioGRID) [PMID 33961781, 37689310]; FBXW9 (BioGRID) [PMID 33961781]; FGD5 (BioGRID) [PMID 33762435]; FGF11 (BioGRID) [PMID 28027390]; FGR (IntAct/BioGRID) [PMID 31980649]; FN1 (IntAct/BioGRID) [PMID 19738201]; FNDC11 (BioGRID) [PMID 33961781]; FNDC3A (BioGRID) [PMID 32963011]; FOLR1 (BioGRID) [PMID 34185411].
CCT5 interacts with FOXK1 (BioGRID) [PMID 35831314]; FUS (BioGRID) [PMID 25192599]; FYN (IntAct/BioGRID) [PMID 32707033]; FZR1 (BioGRID) [PMID 33306668]; GABRA1 (BioGRID) [PMID 36030824]; GAN (BioGRID) [PMID 26460568]; GANAB (IntAct/BioGRID) [PMID 28514442]; GARS1 (BioGRID) [PMID 35831314]; GCN1 (IntAct) [PMID 19047373]; GET4 (BioGRID) [PMID 35831314]; GFOD1 (IntAct) [PMID 32814053]; GNB1 (IntAct/BioGRID) [PMID 19376773, 26496610, 33961781]; GNB2 (BioGRID) [PMID 33961781, 37689310]; GNB5 (BioGRID) [PMID 19376773]; GPN1 (BioGRID) [PMID 17643375]; GRB2 (BioGRID) [PMID 19380743]; GRWD1 (BioGRID) [PMID 29991511, 37689310]; GSK3A (BioGRID) [PMID 27684187]; H2AP (IntAct) [PMID 32814053]; H2AX (IntAct/BioGRID) [PMID 20000738]; HAPSTR1 (BioGRID) [PMID 35776542]; HCFC2 (IntAct/BioGRID) [PMID 28514442, 33961781]; HDAC1 (IntAct/BioGRID) [PMID 26496610, 28514442, 31980649, 33961781]; HDAC2 (BioGRID) [PMID 30737378]; HDAC3 (IntAct/BioGRID/HPRD) [PMID 12502735, 23752268, 33961781].
CCT5 interacts with HDAC4 (BioGRID) [PMID 27684187]; HDAC5 (BioGRID) [PMID 21081666]; HDAC6 (BioGRID) [PMID 23703321, 26643866, 35676659]; HDLBP (BioGRID) [PMID 36244648]; HEXIM1 (BioGRID) [PMID 29845934]; HEY1 (BioGRID) [PMID 27129302]; HK3 (IntAct) [PMID 32814053]; HNRNPDL (BioGRID) [PMID 35831314]; HNRNPH1 (BioGRID) [PMID 17643375]; HNRNPM (BioGRID) [PMID 35831314]; HOXA1 (IntAct) [PMID 32814053]; HSP90AB1 (BioGRID) [PMID 35831314]; HSPA1A (BioGRID) [PMID 32687490]; HSPA1B (BioGRID) [PMID 32687490]; HSPA7 (BioGRID) [PMID 32687490]; HSPA8 (BioGRID) [PMID 27684187, 32687490]; HSPE1 (BioGRID) [PMID 26344197]; HTT (IntAct) [PMID 32814053]; HUWE1 (BioGRID) [PMID 25147182]; HYOU1 (BioGRID) [PMID 35831314]; IARS1 (BioGRID) [PMID 22939629, 35831314]; IFI16 (BioGRID) [PMID 31665637]; IGBP1 (IntAct/BioGRID) [PMID 16085932, 26496610]; IKBKE (IntAct/BioGRID) [PMID 14743216, 25852190]; ILK (IntAct/BioGRID) [PMID 23455922, 25852190, 26496610, 32707033].
CCT5 interacts with IMMT (IntAct/BioGRID/HPRD) [PMID 16169070]; IRAK1 (IntAct/BioGRID) [PMID 25852190]; IRF7 (IntAct/BioGRID) [PMID 30833792]; ITFG1 (BioGRID) [PMID 25437307]; ITGA4 (BioGRID) [PMID 22623428]; JARID2 (IntAct/BioGRID) [PMID 27705803]; JMJD4 (IntAct/BioGRID) [PMID 24981860]; JUN (IntAct) [PMID 25609649]; KAT6A (BioGRID) [PMID 36180891]; KATNA1 (BioGRID) [PMID 33961781]; KATNB1 (BioGRID) [PMID 33961781, 37689310]; KBTBD7 (IntAct/BioGRID) [PMID 26496610]; KCTD15 (BioGRID) [PMID 29665387]; KDM4B (IntAct/BioGRID) [PMID 24981860, 28514442]; KIF14 (BioGRID) [PMID 31586073]; KIF21A (IntAct/BioGRID) [PMID 26496610]; KLHDC2 (IntAct/BioGRID) [PMID 28514442]; KLHDC8A (IntAct/BioGRID) [PMID 28514442, 33961781]; KLHDC8B (BioGRID) [PMID 33961781]; KLHL33 (IntAct/BioGRID) [PMID 28514442, 33961781]; KLHL8 (BioGRID) [PMID 33961781]; KPNA5 (IntAct) [PMID 25158218]; KRAS (BioGRID) [PMID 27684187]; KRT33B (IntAct) [PMID 32814053]; L3MBTL2 (IntAct/BioGRID) [PMID 27705803].
CCT5 interacts with LARP7 (BioGRID) [PMID 29845934]; LCK (IntAct/BioGRID) [PMID 31980649]; LCOR (IntAct/BioGRID) [PMID 27705803]; LGALS3BP (BioGRID) [PMID 23443559]; LHX8 (IntAct) [PMID 32814053]; LIN28A (IntAct) [PMID 34816099]; LONRF2 (IntAct) [PMID 32814053]; LOXL4 (BioGRID) [PMID 33961781]; LRRK1 (IntAct/BioGRID) [PMID 32707033]; LRRK2 (IntAct) [PMID 24725412, 31046837]; MAP1B (BioGRID) [PMID 35777956]; MAP1LC3A (IntAct) [PMID 20562859]; MAP2K5 (IntAct/BioGRID) [PMID 31980649]; MAP3K1 (IntAct) [PMID 14743216]; MAP3K3 (IntAct) [PMID 14743216]; MAP4K1 (IntAct/BioGRID) [PMID 32707033]; MAPK13 (IntAct) [PMID 19135240]; MAPK4 (IntAct/BioGRID) [PMID 32707033]; MAPK6 (BioGRID) [PMID 26972000]; MAPT (IntAct) [PMID 26269332, 26402096, 35063084]; MAT2A (BioGRID) [PMID 35831314]; MBD5 (BioGRID) [PMID 36180891]; MBD6 (BioGRID) [PMID 36180891]; MCM2 (BioGRID) [PMID 25963833]; MCPH1 (BioGRID) [PMID 29150431].
CCT5 interacts with MDP1 (BioGRID) [PMID 28675297]; MED12 (IntAct/BioGRID) [PMID 19047373, 27684187]; MED13 (IntAct) [PMID 19047373]; MED14 (IntAct) [PMID 19047373]; MED24 (IntAct) [PMID 19047373]; MEPCE (BioGRID) [PMID 29845934]; METAP2 (BioGRID) [PMID 33961781]; METTL14 (IntAct/BioGRID) [PMID 29507755]; METTL3 (IntAct/BioGRID) [PMID 29507755]; MIB2 (BioGRID) [PMID 33961781]; MKKS (IntAct/DIP) [PMID 20080638]; MKS1 (IntAct/BioGRID) [PMID 26638075]; MLST8 (BioGRID) [PMID 33961781]; MOB4 (IntAct/BioGRID) [PMID 18782753]; MPPED1 (BioGRID) [PMID 33961781]; MTM1 (BioGRID) [PMID 28675297]; MTMR7 (BioGRID) [PMID 28675297]; MYC (IntAct/BioGRID) [PMID 17314511, 29467282, 36424410]; MYH7B (BioGRID) [PMID 33961781]; NAPA (IntAct) [PMID 28877994]; NAPG (IntAct) [PMID 28877994]; NBR1 (BioGRID) [PMID 33545068]; NDN (IntAct/BioGRID) [PMID 32529326]; NEDD1 (IntAct/BioGRID) [PMID 23443559, 26496610]; NEK4 (IntAct/BioGRID) [PMID 25798074].
CCT5 interacts with NFX1 (BioGRID) [PMID 31059266]; NGB (BioGRID) [PMID 31405213]; NIN (BioGRID) [PMID 35271311]; NIPSNAP1 (IntAct/BioGRID) [PMID 26496610]; NLE1 (BioGRID) [PMID 26472760, 33961781]; NME1 (IntAct/BioGRID) [PMID 31980649]; NOS2 (BioGRID) [PMID 23438482]; NPFF (IntAct) [PMID 32814053]; NR2C2 (BioGRID) [PMID 30463901]; NSMAF (IntAct/BioGRID) [PMID 26496610]; NTRK1 (BioGRID) [PMID 25921289]; NUDCD2 (BioGRID) [PMID 32665550]; NUP43 (BioGRID) [PMID 26912792]; OBSL1 (BioGRID) [PMID 24711643]; ODF1 (IntAct/BioGRID) [PMID 28514442]; OGT (IntAct/BioGRID) [PMID 27705803, 32994395]; PABPC1 (BioGRID) [PMID 35831314]; PACRG (BioGRID) [PMID 14532270]; PAGE4 (BioGRID) [PMID 32698014]; PAK4 (IntAct) [PMID 29100370]; PAN2 (BioGRID) [PMID 23398456]; PCDH7 (BioGRID) [PMID 36762613]; PCGF3 (IntAct/BioGRID) [PMID 27705803]; PCGF5 (IntAct/BioGRID) [PMID 27705803]; PCGF6 (IntAct/BioGRID) [PMID 27705803].
CCT5 interacts with PCK1 (BioGRID) [PMID 21726808]; PDCD5 (BioGRID) [PMID 35271311]; PDCL (BIND/BioGRID/HPRD) [PMID 15889144, 33961781, 35271311]; PDCL3 (BioGRID) [PMID 33961781, 35271311]; PDK1 (IntAct/BioGRID) [PMID 32707033]; PDK3 (IntAct/BioGRID) [PMID 26496610, 32707033]; PDK4 (IntAct/BioGRID) [PMID 32707033]; PEX14 (IntAct/BioGRID) [PMID 21525035]; PEX7 (IntAct/BioGRID) [PMID 26186194, 28514442, 33961781]; PGAM4 (BioGRID) [PMID 33961781]; PGLYRP3 (IntAct) [PMID 32814053]; PHB1 (BioGRID) [PMID 27025967]; PHGDH (IntAct) [PMID 28877994]; PHOSPHO1 (IntAct/BioGRID) [PMID 28330616]; PI4K2B (IntAct/BioGRID) [PMID 30833792]; PIAS1 (IntAct) [PMID 32814053]; PIH1D1 (BioGRID) [PMID 28515276]; PIK3R4 (IntAct/BioGRID) [PMID 32707033]; PIN4 (BioGRID) [PMID 26344197]; PINK1 (BioGRID) [PMID 31300519]; PKDCC (IntAct/BioGRID) [PMID 32707033]; PLEKHA4 (BioGRID) [PMID 31091453]; PLEKHA7 (IntAct) [PMID 28877994]; PLEKHG7 (IntAct) [PMID 32814053]; PLS3 (BioGRID) [PMID 35831314].
CCT5 interacts with PNPLA5 (BioGRID) [PMID 33961781]; PNPLA8 (IntAct/BioGRID) [PMID 30021884]; POC1A (IntAct/BioGRID) [PMID 26186194, 26638075, 28514442]; POC1B (BioGRID) [PMID 37689310]; POLD1 (BioGRID) [PMID 27684187]; POLR2C (BioGRID) [PMID 34079125]; PPM1B (BioGRID) [PMID 37506885]; PPM1J (IntAct/BioGRID) [PMID 27880917]; PPP2CA (IntAct/BioGRID) [PMID 18782753, 19156129, 26496610, 35271311]; PPP2CB (IntAct/BioGRID) [PMID 18782753, 19156129, 26496610, 35271311]; PPP2R2A (BioGRID) [PMID 19156129]; PPP2R2B (IntAct/BioGRID) [PMID 19156129, 28330616]; PPP2R2C (IntAct/BioGRID) [PMID 18782753, 19156129, 28330616, 28514442, 33961781]; PPP2R2D (IntAct/BioGRID) [PMID 19156129, 28330616]; PPP4C (IntAct/BioGRID) [PMID 16085932, 18715871, 19156129, 26496610, 33961781]; PPP6C (IntAct/BioGRID) [PMID 28330616]; PPT1 (BioGRID) [PMID 26217791]; PRC1 (BioGRID) [PMID 31586073]; PRDX2 (BioGRID) [PMID 33961781]; PRKACG (IntAct/BioGRID) [PMID 32707033]; PRKAG3 (IntAct/BioGRID) [PMID 32707033]; PRKAR1A (BioGRID) [PMID 35831314]; PRKCZ (BioGRID) [PMID 29491746]; PRKDC (IntAct) [PMID 19047373]; PRKN (IntAct/BioGRID) [PMID 25959826, 32929329, 35256949, 35509820].
CCT5 interacts with PRMT1 (BioGRID) [PMID 34728620]; PRPF4 (IntAct/BioGRID) [PMID 26496610]; PRPF8 (BioGRID) [PMID 28515276]; PRRC2C (BioGRID) [PMID 35831314]; PSMA3 (BioGRID) [PMID 30009671]; PSMA4 (BioGRID) [PMID 35831314]; PSMA6 (BioGRID) [PMID 22939629]; PSMB1 (BioGRID) [PMID 22939629]; PSMB7 (BioGRID) [PMID 35831314]; PSMD10 (BioGRID) [PMID 35271311]; PSMD14 (BioGRID) [PMID 30745168, 35530310]; PTK6 (IntAct/BioGRID) [PMID 31980649]; PTPA (IntAct/BioGRID) [PMID 19156129]; PTPN1 (BioGRID) [PMID 35831314]; PTPN11 (BioGRID) [PMID 28675297]; PTPRR (IntAct/BioGRID) [PMID 31980649]; RAD50 (BioGRID) [PMID 35831314]; RAF1 (IntAct/BioGRID) [PMID 31980649, 36244648, 37045861]; RBBP7 (BioGRID) [PMID 37689310]; RBM39 (BioGRID) [PMID 28302793]; RC3H2 (BioGRID) [PMID 30209976]; RDX (BioGRID) [PMID 35831314]; RECQL4 (BioGRID) [PMID 29229926]; RFWD3 (IntAct/BioGRID) [PMID 26496610, 33961781]; RGS7 (BioGRID) [PMID 19376773].
CCT5 interacts with RIGI (BioGRID) [PMID 32513696]; RIPK3 (IntAct) [PMID 14743216]; RNF2 (BioGRID) [PMID 24457600]; RNF31 (BioGRID) [PMID 27545878]; RNF38 (IntAct) [PMID 32814053]; RNF8 (BioGRID) [PMID 35831895]; RPAP2 (BioGRID) [PMID 17643375]; RPAP3 (BioGRID) [PMID 17643375]; RPN1 (IntAct) [PMID 28877994]; RPRD1B (IntAct) [PMID 28877994]; RPS6KB1 (BioGRID) [PMID 35831314]; RPS6KB2 (BioGRID) [PMID 25324306]; RPSA (IntAct) [PMID 28877994]; RPTOR (BioGRID) [PMID 25940091]; RRBP1 (IntAct) [PMID 28877994]; RSPRY1 (IntAct) [PMID 28877994]; RUFY1 (BioGRID) [PMID 36282215]; RYBP (IntAct) [PMID 34316702]; SAFB (IntAct) [PMID 28877994]; SAMM50 (BioGRID) [PMID 32877691]; SAP130 (BioGRID) [PMID 35831314]; SCPEP1 (BioGRID) [PMID 35831314]; SDC4 (IntAct) [PMID 28877994]; SEC13 (IntAct/BioGRID) [PMID 28877994, 35271311]; SEC23A (IntAct) [PMID 28877994].
CCT5 interacts with SEC23B (IntAct) [PMID 28877994]; SEC24C (IntAct) [PMID 28877994]; SEC31B (IntAct/BioGRID) [PMID 28514442, 33961781]; SEH1L (IntAct/BioGRID) [PMID 26496610, 28877994]; SEMA4G (IntAct) [PMID 32814053]; SEMA7A (IntAct) [PMID 28877994]; SEPHS1 (IntAct) [PMID 28877994]; SEPTIN12 (BioGRID) [PMID 33961781]; SEPTIN2 (IntAct) [PMID 28877994]; SEPTIN7 (IntAct) [PMID 28877994]; SERPINH1 (IntAct) [PMID 28877994]; SET (IntAct) [PMID 28877994]; SETD1A (IntAct) [PMID 28877994]; SF1 (IntAct) [PMID 28877994]; SFPQ (IntAct) [PMID 28877994]; SGF29 (IntAct) [PMID 28877994]; SGK2 (IntAct/BioGRID) [PMID 25852190]; SGK3 (IntAct/BioGRID) [PMID 32707033]; SGTA (IntAct) [PMID 28877994]; SH3GL1 (IntAct) [PMID 28877994]; SH3KBP1 (IntAct) [PMID 28877994]; SHKBP1 (IntAct) [PMID 28877994]; SHOX2 (IntAct) [PMID 32814053]; SIK3 (IntAct/BioGRID) [PMID 32707033]; SIPA1L3 (IntAct) [PMID 28877994].
CCT5 interacts with SIRT6 (BioGRID) [PMID 24169447]; SIRT7 (BioGRID) [PMID 22586326]; SKIC8 (BioGRID) [PMID 33961781, 37689310]; SLBP (IntAct) [PMID 28877994]; SLC16A11 (IntAct) [PMID 28666119]; SLC25A1 (BioGRID) [PMID 27684187]; SLC4A8 (IntAct/BioGRID) [PMID 30021884]; SLFN11 (BioGRID) [PMID 33863777]; SLU7 (BioGRID) [PMID 22939629]; SMAP2 (BioGRID) [PMID 29395067]; SMN1 (IntAct) [PMID 28877994]; SMN2 (IntAct) [PMID 28877994]; SMTN (IntAct) [PMID 28877994]; SNAI1 (BioGRID) [PMID 29331416]; SNRNP40 (BioGRID) [PMID 37689310]; SNRNP70 (IntAct) [PMID 28877994]; SNW1 (IntAct/BioGRID) [PMID 20467437, 28877994]; SNX9 (IntAct) [PMID 28877994]; SOCS1 (IntAct/BioGRID) [PMID 31980649]; SORBS1 (IntAct) [PMID 28877994]; SORBS2 (IntAct) [PMID 28877994]; SOX2 (BioGRID) [PMID 34732716]; SPAG8 (IntAct) [PMID 32814053]; SPINT1 (IntAct) [PMID 28877994]; SPINT3 (HPRD) [PMID 11532003].
CCT5 interacts with SPMAP2 (BioGRID/HPRD) [PMID 10747865]; SPRTN (BioGRID) [PMID 33567341]; SPTAN1 (IntAct) [PMID 28877994]; SPTBN1 (IntAct) [PMID 28877994]; SQSTM1 (IntAct/BioGRID) [PMID 28877994, 33545068]; SRC (IntAct) [PMID 28877994]; SRRM1 (BioGRID) [PMID 16159877]; SRRM2 (IntAct/BioGRID) [PMID 16159877, 28877994]; SRRT (IntAct) [PMID 28877994]; SRSF2 (BioGRID) [PMID 22939629]; SSB (BioGRID) [PMID 35831314]; SSR1 (IntAct/BioGRID) [PMID 22939629, 28877994]; STAM2 (IntAct) [PMID 32814053]; STAMBP (IntAct) [PMID 32814053]; STAU1 (BioGRID) [PMID 30948266, 36232890]; STIP1 (BioGRID) [PMID 33239621]; STK24 (IntAct/BioGRID) [PMID 18782753]; STK32A (IntAct/BioGRID) [PMID 32707033]; STK40 (BioGRID) [PMID 28089446]; STOML2 (IntAct) [PMID 28877994]; STON2 (IntAct) [PMID 28877994]; STRADB (IntAct/BioGRID) [PMID 32707033]; STRN (IntAct/BioGRID) [PMID 18782753, 24366813, 26496610]; STRN3 (IntAct/BioGRID) [PMID 18782753, 24366813, 26496610]; STRN4 (IntAct) [PMID 18782753].
CCT5 interacts with STUB1 (BioGRID) [PMID 26344197]; STYXL1 (BioGRID) [PMID 28675297]; SUMO2 (BioGRID) [PMID 32786267]; SUV39H1 (IntAct/BioGRID) [PMID 27705803]; SUV39H2 (IntAct/BioGRID) [PMID 27705803]; TAF1C (BioGRID) [PMID 33961781]; TARS1 (BioGRID) [PMID 22939629]; TATDN1 (BioGRID) [PMID 33961781]; TBC1D17 (IntAct/BioGRID/HPRD) [PMID 16169070]; TBK1 (IntAct) [PMID 14743216]; TBL1Y (IntAct/BioGRID) [PMID 28514442]; TCP1 (IntAct/DIP/BioGRID/HPRD) [PMID 7953530, 9250675, 11532003, 16085932, 16097032, 19047373 and 6 more]; TERT (BioGRID) [PMID 23741361]; TFDP1 (IntAct/BioGRID) [PMID 27705803]; THOC3 (IntAct/BioGRID) [PMID 28514442, 33961781]; TIMM8A (IntAct) [PMID 32814053]; TIPRL (BioGRID) [PMID 35831314]; TLE2 (BioGRID) [PMID 33961781]; TMPO (BioGRID) [PMID 28902428]; TNIP2 (BioGRID) [PMID 27609421]; TNK2 (IntAct/BioGRID) [PMID 31980649]; TNS3 (BioGRID) [PMID 28675297]; TP53 (IntAct/BioGRID/HPRD) [PMID 16169070, 22653443, 23443559, 25144556, 31152661, 35140242]; TRAF3IP3 (IntAct/BioGRID) [PMID 18782753]; TRIB3 (IntAct/BioGRID) [PMID 32707033].
CCT5 interacts with TRIM23 (BioGRID) [PMID 35844135]; TRIM25 (IntAct/BioGRID) [PMID 22810585, 29117863]; TRIM28 (BioGRID) [PMID 22939629]; TRIM67 (BioGRID) [PMID 36215168]; TRIM68 (BioGRID) [PMID 33961781]; TSSK3 (IntAct/BioGRID) [PMID 32707033]; TSSK6 (IntAct/BioGRID) [PMID 25852190, 32707033]; TTC27 (BioGRID) [PMID 26472760]; TTLL9 (BioGRID) [PMID 33961781]; TUBA1A (IntAct/BioGRID) [PMID 27291054, 29568061, 34079125]; TUBA1B (BioGRID/HPRD) [PMID 11532003, 33961781, 35271311]; TUBA1C (IntAct/BioGRID) [PMID 26496610]; TUBA4A (BioGRID) [PMID 34079125]; TUBAL3 (BioGRID) [PMID 33961781]; TUBB (HPRD) [PMID 11532003]; TUBB3 (IntAct) [PMID 27291054]; TUBB4B (BioGRID) [PMID 35271311]; TUBD1 (BioGRID) [PMID 33961781]; TUBG1 (IntAct/BioGRID) [PMID 23443559, 26496610, 29568061]; TUBG2 (BioGRID) [PMID 33961781]; TUBGCP4 (IntAct) [PMID 32814053]; TXNDC9 (IntAct/BioGRID) [PMID 28514442, 33961781]; TXNL1 (BioGRID) [PMID 22939629]; TYK2 (IntAct/BioGRID) [PMID 25852190]; UBC (BioGRID) [PMID 16196087].
CCT5 interacts with UBE2M (BioGRID) [PMID 28581483]; UBE2W (IntAct) [PMID 32814053]; UBQLN2 (BioGRID) [PMID 30442662]; UFL1 (BioGRID) [PMID 32807901]; ULK3 (IntAct/BioGRID) [PMID 32707033]; UNK (BioGRID) [PMID 25737280]; USP11 (BioGRID) [PMID 33567341]; USP14 (BioGRID) [PMID 30425250]; UTP18 (BioGRID) [PMID 33961781]; VBP1 (BioGRID) [PMID 24981860]; VCAM1 (IntAct/BioGRID) [PMID 19738201, 22623428]; VCP (BioGRID) [PMID 22939629, 23383273]; VDAC2 (IntAct) [PMID 32814053]; VHL (BioGRID) [PMID 17339318, 21942715, 33137104, 35205757]; VIRMA (BioGRID) [PMID 29507755]; VRK3 (BioGRID) [PMID 28927264]; WDR5 (IntAct/BioGRID) [PMID 27705803, 33022573, 37689310]; WDR70 (BioGRID) [PMID 33961781]; WDR74 (BioGRID) [PMID 33961781]; WDR76 (BioGRID) [PMID 25817432, 31353912]; WDR77 (IntAct/BioGRID) [PMID 28514442, 33961781]; WDR82 (BioGRID) [PMID 20516061, 37689310]; WDR83 (IntAct/BioGRID) [PMID 28514442, 33961781]; WDR86 (IntAct/BioGRID) [PMID 28514442, 33961781]; WDTC1 (IntAct/BioGRID) [PMID 28514442, 37689310].
CCT5 interacts with WRAP53 (IntAct/BioGRID) [PMID 25467444, 26496610]; WSB2 (BioGRID) [PMID 37689310]; WWP2 (IntAct) [PMID 32814053]; XPO1 (BioGRID) [PMID 22939629]; XRN1 (BIND/IntAct/BioGRID/HPRD) [PMID 15231747]; YAP1 (BioGRID) [PMID 25796446, 30472188]; ZBTB18 (IntAct/BioGRID) [PMID 35800763, 36414381]; ZBTB38 (BioGRID) [PMID 29490077]; ZC3H7A (BioGRID) [PMID 30995489]; ZFYVE27 (IntAct) [PMID 19289470]; ZNF598 (BioGRID) [PMID 28685749]; ZNF641 (IntAct) [PMID 32814053]; ZNRD2 (IntAct/BioGRID/HPRD) [PMID 16189514, 22939629, 25416956, 32296183, 35271311]; ZRANB1 (BioGRID) [PMID 35944360].
CCT5 is in a complex with BBS10 (CORUM) [PMID 20080638]; BBS12 (CORUM) [PMID 20080638]; BBS7 (CORUM) [PMID 20080638]; CCT2 (IntAct/CORUM) [PMID 9250675, 14681455, 20080638, 22133715, 25936650]; CCT3 (IntAct/CORUM) [PMID 9250675, 14681455, 20080638, 22133715, 25936650]; CCT4 (IntAct/CORUM) [PMID 9250675, 14681455, 20080638, 22133715, 25936650]; CCT6A (IntAct/CORUM) [PMID 9250675, 14681455, 22133715, 25936650]; CCT7 (IntAct/CORUM) [PMID 9250675, 14681455, 22133715, 25936650]; CCT8 (IntAct/CORUM) [PMID 9250675, 14681455, 20080638, 22133715, 25936650]; MKKS (CORUM) [PMID 20080638]; TCP1 (IntAct/CORUM) [PMID 9250675, 14681455, 20080638, 22133715, 25936650].